# Perrault syndrome

Organism: Rattus norvegicus
Source: Alliance of Genome Resources disease annotations
Evidence codes: IEA electronic annotation

A syndrome that is characterized by sensorineural hearing loss and ovarian failure.

Associated genes (7):
- Clpp (caseinolytic mitochondrial matrix peptidase proteolytic subunit): implicated via orthology, IEA based on CLPP (Hsa), Clpp (Mmu)
- Hars1 (histidyl-tRNA synthetase 1): implicated via orthology, IEA based on hars-1 (Cel)
- Hars2 (histidyl-tRNA synthetase 2, mitochondrial): implicated via orthology, IEA based on hars-1 (Cel)
- Hsd17b4 (hydroxysteroid (17-beta) dehydrogenase 4): implicated via orthology, IEA based on HSD17B4 (Hsa)
- Lars2 (leucyl-tRNA synthetase 2, mitochondrial): implicated via orthology, IEA based on LARS2 (Hsa), NAM2 (Sce), lars-2 (Cel)
- Twnk (twinkle mtDNA helicase): implicated via orthology, IEA based on TWNK (Hsa)
- Zmat2 (zinc finger, matrin type 2): implicated via orthology, IEA based on hars-1 (Cel)

Further genes annotated to more specific terms (2):
- Dap3 (death associated protein 3)
- Eral1 (Era-like 12S mitochondrial rRNA chaperone 1)

Identifier: DOID:0050857
Parent terms: is a autosomal recessive disease; is a gonadal dysgenesis; is a syndrome; is a Deafness
Child terms with annotated genes: Perrault syndrome 7 (1); Perrault syndrome 2 (2); Perrault syndrome 6 (1)
